roxatidine acetate pharmacodynamics pathway
Homo sapiens, Rat Genome Database Pathway Ontology annotations

The pathway of roxatidine-target interaction and of the biochemical or physiological responses to drug. The drug is a specific antagonist H2 receptor and it is used for the treatment of various acid disorders. Genetic variations can cause differences in the response of the organism to the drug.

Identifier: PW:0001836
Parent terms: is a roxatidine acetate drug pathway
Evidence codes: EXP inferred from experiment

Genes annotated directly: EXP from SMPDB (11):
SST, CLIC2, SLC26A3, ATP4A, SSTR4, GAST, CCKBR, CA1, CHRM3, ATP4B, HRH2
